Organism: Homo sapiens
Source: Enrichr library Virus-Host PPI P-HIPSTer 2020
Set type: human proteins that interact, or are predicted to interact, with a virus or viral protein
Resource: http://phipster.org/

Genes (14):
- CD8A (CD8 subunit alpha)
- CDK2 (cyclin dependent kinase 2)
- ELAVL1 (ELAV like RNA binding protein 1)
- GRB2 (growth factor receptor bound protein 2)
- SFN (stratifin)
- SRC (SRC proto-oncogene, non-receptor tyrosine kinase)
- STAT1 (signal transducer and activator of transcription 1)
- STAT3 (signal transducer and activator of transcription 3)
- YWHAB (tyrosine 3-monooxygenase/tryptophan 5-monooxygenase activation protein beta)
- YWHAE (tyrosine 3-monooxygenase/tryptophan 5-monooxygenase activation protein epsilon)
- YWHAG (tyrosine 3-monooxygenase/tryptophan 5-monooxygenase activation protein gamma)
- YWHAH (tyrosine 3-monooxygenase/tryptophan 5-monooxygenase activation protein eta)
- YWHAQ (tyrosine 3-monooxygenase/tryptophan 5-monooxygenase activation protein theta)
- YWHAZ (tyrosine 3-monooxygenase/tryptophan 5-monooxygenase activation protein zeta)

Gene list: Macacine alphaherpesvirus 1 nuclear egress lamina protein (gene: UL31)
